Transcription factor: ZNF777 (zinc finger protein 777)
Species: Homo sapiens
Database: ChEA3 tissue library, urinary
Content: genes co-expressed with the factor in samples of this tissue

Co-expressed genes (300):
MEN1, SETD1A, CNOT3, RAVER1, KHSRP, FBRS, PRCC, ELK1, CSK, SF3B2, BAG6, FXR2, OTUD5, ZNF768, BCORL1, NCDN, CHERP, TAB1, PRR7, AKIRIN2, UBE2M, CDT1, PRR14, PRRC2A, TMEM201,
U2AF2, SGTA, SF3A1, DNAAF5, KLC2, GSK3A, ZNF653, PSMD3, CCDC22, ENTREP3, STRN4, RBM10, HNRNPUL1, H2AX, SF3A2, ZNF282, WIZ, RNF126, NOC4L, DHX16, ADAT3, MED26, BRPF1, CCDC124, FNDC10,
HCFC1, HNRNPAB, MYBL2, SPINDOC, TUBG1, RAD23A, UBE2O, BRSK2, CERS1, FARSA, YBX1, SUPT6H, SENP3, CDC34, ESS2, DOLPP1, MAP7D1, NAA80, POMGNT2, TRIM28, ALKBH5, NELFB, CARM1, SART1, PLK1,
NFKBIL1, UBE2S, DDX54, IRF2BP1, MLST8, TMUB1, MAZ, E2F1, GRK6, GMEB2, HIRA, PELP1, CALM3, EIF4G1, MAPK7, POLRMT, ZC3H18, PIK3R2, ZNF296, MAP2K2, RNF40, TMEM198, MEPCE, TMEM250, PPP4C,
KCTD17, PPP2R5D, TBL3, AKT1S1, ZNF503, DLX4, ANKRD13B, ARHGAP39, CSNK1G2, ZNF787, NT5DC2, DCAF15, ATP5MF-PTCD1, PRPF19, NKX2-5, MED25, PTBP1, PPP5C, DAXX, MDC1, VARS1, HSPBP1, CIZ1, ZNF408, SZRD1,
MLF2, SNAPC4, SSRP1, HROB, ZBTB12, PRRT4, ARF1, SF1, ARHGDIA, CDX2, TOR2A, UPF1, PEX14, SIRT6, HNRNPUL2-BSCL2, PPP6R1, ZNF775, INCENP, B4GALT2, MIF, ZNF212, RBM42, NDOR1, EN2, BAP1,
UBQLN4, DVL2, DCTN1, SP9, ATAD3A, POLD1, PKMYT1, ZNF579, ZNF689, UBE2J2, BYSL, EDC3, SCAF1, CTB-50L17.10, INTS5, PPRC1, MPP2, CSTF2, AGBL5, ZC3H3, SMPD4, NOC2L, BCL2L12, PDX1, NCLN,
CDCA5, DHX30, SIGMAR1, KATNB1, IRAK1, NRGN, HTR6, THOP1, THAP11, FGD1, SMARCB1, LMNB2, SYT3, OTX1, FZD9, TTLL12, SNRPA, KIFC1, ZNF865, EMD, CCDC97, DNTTIP1, ERAL1, MED24, CDK16,
BARHL2, GATAD2A, LLGL1, PDXP, TACC3, LHX2, FBRSL1, EPOP, CHAF1A, SAMD1, PRMT5, KCTD5, IPO4, PKN3, POM121, FBXL19, REXO1, SOX12, BORCS8-MEF2B, RNF220, MDH2, DLX2, MYPOP, DCLRE1B, PIAS4,
ATXN2L, UBL7, TIGD3, GIT1, CNNM3, MRPL4, TCF3, EIF5A, BCOR, CBX2, IP6K1, MON1A, GTF3C5, ZNF668, PAQR4, PAF1, ZNF384, PUF60, JPH3, COASY, MTA1, AXIN1, USP39, MCM2, WRNIP1,
XRCC3, SRCAP, CASKIN1, TCOF1, PSMC3, USP5, POLR2A, NACC1, CLPP, SAC3D1, ADISSP, NMT1, RNF187, SRRT, MCM7, NCKIPSD, STIP1, TAF5, PRELID1, CSNK1E, REPIN1, LSM14B, NME4, FOXC1, MRPL38,
ARF5, SH3GL1, TLE3, CDC25A, KCNC1, NALF2, PANK4, UTF1, AP3D1, KLF16, SUGP1, KLHDC3, RTN2, GATA4, SNRPB, ISL2, EFNA3, EDC4, ARMC6, CA5BP1, SCYL1, CCDC86, TMEM39B, NKX3-2, MED16
